# Acrokeratoelastoidosis of Costa

Organism: Homo sapiens
Source: Orphanet rare diseases and associated genes

A rare punctate palmoplantar keratoderma characterized by multiple small, round to oval or rhomboid, yellowish, hyperkeratotic papules and plaques most commonly localized to the palms of the hands and soles of the feet, potentially extending to the dorsum of the hands and feet in severe cases. Histopathological analysis shows hyperkeratosis, epidermal hypertrophy, and fragmentation and rarefaction of elastic fibers. The condition can be sporadic or familial.

Associated genes (1):
- CCDC91 (coiled-coil domain containing 91): disease-causing germline mutation(s), PMID:38627542

Identifier: ORPHA:38
Parent terms: is a Marginal papular palmoplantar keratoderma; is a Genetic acrokeratoderma; is a Acrokeratoderma; is a Acquired dermis elastic tissue disorder with increased elastic tissue
